Organism: Homo sapiens
Source: Harmonizome dataset PFOCR Pathway Figure Associations 2024
Set type: pathway
Association: protein-pathway associations extracted from figures in published literature
Measurement: association by literature curation

Genes (20):
TXNRD1 AKAP13 AIM2 RAD18 TRIOBP FADD CCNO ZNF274 GABPB2 JUN CHEK2 MCM6 RPA2 ZNF675 SLC9A3 MZF1 BRCA1 TCERG1 TRAF3 FRS2

Set: PMC2858157__F6
Reconstruction of Gene Regulatory Modules in Cancer Cell Cycle by Multi-Source Data Integration (Pathway Figure Optical Character Recognition, )
Study: PMC2858157
Link: https://pfocr.wikipathways.org/figures/PMC2858157__F6.html
